# advantages

Organism: Homo sapiens
Source: Harmonizome dataset GeneRIF Biological Term Annotations
Set type: biological term
Association: gene-biological term associations from literature-supported statements describing functions of genes
Measurement: association by literature curation

Genes (39):
APC, BCL2, BRAF, CAV1, CD46, CDKN1B, CSF3, CTCF, DAXX, ERG, F5, FASLG, FASN, HLA-A, HSPA4, ID1, JAK2, KRAS, LPAR1, MCL1, MET, MRGBP, NOTCH1, NRP1, PRAME,
RBM3, S1PR1, S1PR3, SERPINA1, SIK3, SLC2A3, TERT, TMPRSS2, TMSB4X, TNF, TPP1, VEGFA, XAF1, ZAP70
